Relations of Homo sapiens CAPN5 in curated interaction databases, through Pathway Commons

CAPN5 interacts with CD81 (IntAct/BioGRID) [PMID 30024968, 32900848]; ESR2 (BioGRID) [PMID 29509190]; FBXO7 (BioGRID) [PMID 27503909]; MLH1 (IntAct/BioGRID) [PMID 20706999]; PHTF1 (IntAct/BioGRID) [PMID 28514442, 33961781]; PRKN (BioGRID) [PMID 35509820]; STIP1 (IntAct/BioGRID) [PMID 28514442, 33961781]; TJP1 (BioGRID) [PMID 30024968]; TRIM67 (BioGRID) [PMID 36215168].